# pleuropulmonary blastoma

Organism: Xenopus tropicalis
Source: Alliance of Genome Resources disease annotations
Evidence codes: IEA electronic annotation

A pulmonary blastoma that derives from the lung or pleural cavity.

Associated genes (3):
- dicer1 (dicer 1, ribonuclease III): implicated via orthology, IEA based on DICER1 (Hsa)
- yy1 (YY1 transcription factor): implicated via orthology, IEA based on Yy1 (Mmu)
- fgf9 (fibroblast growth factor 9): implicated via orthology, IEA based on Fgf9 (Mmu)

Identifier: DOID:4769
Synonyms: DICER1-RELATED PLEUROPULMONARY BLASTOMA CANCER PREDISPOSITION SYNDROME; PPB; PPB familial tumor and dysplasia syndrome; PPBFTDS
Parent terms: is a pulmonary blastoma
